# cilazapril pharmacokinetics pathway

Organism: Homo sapiens
Source: Rat Genome Database Pathway Ontology annotations
Evidence codes: EXP inferred from experiment

The pathway of processing - absorption, distribution, metabolism or elimination - of cilazapril, an ACE inhibitor. Genetic variations can result in changes in the availability of the drug.

Genes annotated directly (1):
- ACE (angiotensin I converting enzyme): EXP from SMPDB

Identifier: PW:0001729
Parent terms: is a ACE inhibitor pharmacokinetics pathway; is a cilazapril drug pathway
